carbohydrate derivative biosynthetic process
Rattus norvegicus, Gene Ontology annotations

The chemical reactions and pathways resulting in the formation of carbohydrate derivative.

Identifier: GO:1901137
Synonyms: carbohydrate derivative anabolism; carbohydrate derivative biosynthesis; carbohydrate derivative formation; carbohydrate derivative synthesis
Parent terms: is a biosynthetic process; is a carbohydrate derivative metabolic process
Child terms with annotated genes: aminoglycan biosynthetic process (31); dolichol-linked oligosaccharide biosynthetic process (20); glycoprotein biosynthetic process (265); nucleotide-sugar biosynthetic process (27); glycolipid biosynthetic process (70); amylopectin biosynthetic process (1); glyceraldehyde-3-phosphate biosynthetic process (5); glycerol-3-phosphate biosynthetic process (5); amino sugar biosynthetic process (13); deoxyribose phosphate biosynthetic process (18); ribose phosphate biosynthetic process (135); Lewis x epitope biosynthetic process (2); D-xylulose 5-phosphate biosynthetic process (1); glycosyl compound biosynthetic process (19)
Aspect: biological process
Further genes annotated only to more specific terms: 506
Evidence codes: IEA electronic annotation

Genes annotated directly: involved in, IEA (4):
- B4galnt1 (beta-1,4-N-acetyl-galactosaminyl transferase 1)
- Gfpt1 (glutamine fructose-6-phosphate transaminase 1)
- Gfpt2 (glutamine-fructose-6-phosphate transaminase 2)
- B4galnt2 (beta-1,4-N-acetyl-galactosaminyl transferase 2)
